Transcription factor: SMYD3 (SET and MYND domain containing 3)
Species: Homo sapiens
Database: ChEA3 tissue library, skin
Content: genes co-expressed with the factor in samples of this tissue

Co-expressed genes (300):
FAM114A1 ANXA2P2 LSM12 CALU RP11-49K24.6 FTLP3 RPS27L COPS6 RP11-111F16.2 EEF1A1P38 LILRA2 SEC22B SRP14 IFITM2 EEF1A1P8 OSTC DPYSL2 ANXA2P3 TMEM14C PSME2P2 WASHC3 TMEM35B RP11-288E14.2 CAMK2D CAPZA1
RP11-100N21.1 TMEM263 GTF2A2 NDUFB6 RP11-553P9.1 EEF1A1P14 CHURC1-FNTB RWDD2B MGST3 POMP REXO2 RP11-64K7.1 ARF4 FTLP2 RP11-234B24.6 RBMS3 SNRPEP2 BICC1 SLC25A5P1 RP11-500M8.7 NDUFV2P1 TWSG1 SPCS2P4 SH3BGRL3 HSP90AA6P
RPL5P1 SKP1 AK6 ARID5B NR1I3 ATP5F1C TMEM126A RP11-778D9.4 CFL2 CTTN RPL7P47 LGALS1 SLC22A11 EIF4EP2 C6orf62 PDZD11 RPL7P6 CYP3A43 SEC31A DMBT1L1 GLRXP3 ANXA2P1 TMEM60 SNTG1 TMSB4XP4
PARK7 TAF9 MYL12A CHP1 SDHD BSND ARL6IP5 LYL1 ARL3 NDUFA6 ACTG1P11 ACTG1P2 ESD PIGBOS1 SPCS2 ANXA5 SARNP GTPBP8 C14orf119 MIER1 SRPRB EEF1A1P28 RPL5P8 PSG10P PSMB5
CD44 MPV17 MRPL13 PRDX3 RPS16P9 MARCKS GAPDHP72 ATP5PB YIPF5 EEF1A1P22 PDHB MTCH2 SAR1A RP11-9D8.1 HSD11B1L DAD1 RPS6P20 RP11-439L8.2 EEF1GP1 DDAH1 MRPS24 FTL EMC4 RP11-229P13.2 NDUFB3
GAPDHP28 SRI MRPL36 RPL5P30 NIPAL3 RP11-611O2.3 RP11-665C16.9 PSMA5 HSCB SVOP RP11-566K19.12 RPSAP53 CAV1 EEF1A1P2 EEF1A1P33 TMEM52B NDUFS4 RP11-69L16.5 RPL3P3 ACOXL COMMD3-BMI1 CALM2 NYAP2 SIGLEC8 ZFR2
ECI2 CYP17A1 PTS RP13-585F24.1 RPL7P8 RP11-208P4.1 MDS2 NFU1 RP11-278L15.6 DDX47 RTF2 CACUL1 PSMA2 ZDHHC8BP VAMP5 SLC16A4 PSG5 MORF4L1 FKBP1C PRSS40A TIMM17A KDELR3 CUTA ANXA2 GTF3C6
HSPA8P1 MRLN RPL5P17 IFT25 LRRC37A5P UQCC5 PSMB6 COMMD8 GAPDHP38 PIP4K2A IAH1 RPL15P2 EIF3I COPS4 RP11-85G20.2 ATP6V0E1 AXL PSMB1 SCFD1 CIBAR1 CALM2P3 RPL21P11 GPX8 EEF1E1 PHACTR2
AAMDC ACTG1P21 LSM1 RPL21P7 TTC1 RP11-483G21.3 NBPF17P RPL3P7 SEC22A GAPDHP69 FKBP3 IFT20 PDILT CNEP1R1 AC110926.4 RP11-169K16.8 SLC25A41 MYL12B GAPDHP1 RBBP4P1 NRIP3 ARHGDIG EXOSC1 ACTG1P9 SLAMF6
NDUFV2 ZG16 LYRM4 RP11-809N15.3 ARPC3 COMMD1 BEX3 HERPUD1 FRG1CP RPL10P3 SVBP SIGLEC11 GSTO1 DAND5 OTUD6A ACTBP1 BLVRA NDUFAF2 TMEM14B AC018738.2 NEDD8 CRYZL1 DERL2 MRPL16 EEF1A1P36
MDH1 RP11-16F15.2 NQO1 USE1 AC027612.6 FRMPD3 POLN COA3 PTGR1 DCUN1D4 NDUFB8 MMADHC RPL7P33 HSPE1-MOB4 AP006285.1 AP006285.2 FTLP10 FNIP1 XXBAC-BCX105G6.12 MAPK1IP1L NBR2 AC156455.2 RPL7P56 CHN1 MRPL33
RP11-365F18.3 TXLNA CTC-543D15.1 PSMA1 PSMA3 CNBD2 MKRN9P ATP5F1EP2 CASP16P GAPDHP64 EEF1A1P34 CLEC4C SOD1 RP11-333E13.4 TAF1L PFDN5 BNIP3P37 ATP5PO PHKG1 NANOGP1 ARHGAP42P4 RPL21P129 ACTBP11 RPL7P23 RAP2C
